Gene set: 5,6-Dichloro-1H-benzimidazole CTD 00003559
Species: Homo sapiens
Database: Enrichr library DSigDB
Set type: genes related to a drug: targets, kinase assay hits, perturbation signatures and literature links
Resource: http://tanlab.ucdenver.edu/DSigDB/DSigDBv1.0/

Genes (11):
AIFM1 BID CASP3 CASP8 CASP9 CYCS DIABLO DRD3 HTRA2 PARP1 TNFSF10
